# NCIH3255

Organism: Homo sapiens
Source: Harmonizome dataset CCLE Cell Line Gene Mutation Profiles
Set type: cell line
Association: gene-cell line associations by mutation of gene in cell line
Measurement: gene mutation by hybrid capture sequencing

Genes (75):
- RPS6KC1 (ribosomal protein S6 kinase C1)
- RECQL4 (RecQ like helicase 4)
- SP1 (Sp1 transcription factor)
- TLR4 (toll like receptor 4)
- MAML3 (mastermind like transcriptional coactivator 3)
- FGFR3 (fibroblast growth factor receptor 3)
- PIK3R1 (phosphoinositide-3-kinase regulatory subunit 1)
- NCAM1 (neural cell adhesion molecule 1)
- CDK11B (cyclin dependent kinase 11B)
- NTRK3 (neurotrophic receptor tyrosine kinase 3)
- EGFR (epidermal growth factor receptor)
- CXCR2 (C-X-C motif chemokine receptor 2)
- HLF (HLF transcription factor, PAR bZIP family member)
- TRIM33 (tripartite motif containing 33)
- EIF2AK1 (eukaryotic translation initiation factor 2 alpha kinase 1)
- HIF1A (hypoxia inducible factor 1 subunit alpha)
- NPR1 (natriuretic peptide receptor 1)
- NFIA (nuclear factor I A)
- USP6 (ubiquitin specific peptidase 6)
- BCL3 (BCL3 transcription coactivator)
- DST (dystonin)
- PRKDC (protein kinase, DNA-activated, catalytic subunit)
- AKAP12 (A-kinase anchoring protein 12)
- EPS15 (epidermal growth factor receptor pathway substrate 15)
- CSMD3 (CUB and Sushi multiple domains 3)
- TRPS1 (transcriptional repressor GATA binding 1)
- FLNA (filamin A)
- MAPKAPK3 (MAPK activated protein kinase 3)
- BLNK (B cell linker)
- KLF6 (KLF transcription factor 6)
- CLTCL1 (clathrin heavy chain like 1)
- CACNB2 (calcium voltage-gated channel auxiliary subunit beta 2)
- FANCM (FA complementation group M)
- PAX3 (paired box 3)
- RPS6KA5 (ribosomal protein S6 kinase A5)
- CSNK1A1 (casein kinase 1 alpha 1)
- GRIA3 (glutamate ionotropic receptor AMPA type subunit 3)
- RPS6KL1 (ribosomal protein S6 kinase like 1)
- ADGRG4 (adhesion G protein-coupled receptor G4)
- PIK3C2G (phosphatidylinositol-4-phosphate 3-kinase catalytic subunit type 2 gamma)
- SEPTIN5 (septin 5)
- BTG1 (BTG anti-proliferation factor 1)
- PDE4DIP (phosphodiesterase 4D interacting protein)
- KLK7 (kallikrein related peptidase 7)
- FN1 (fibronectin 1)
- MAF (MAF bZIP transcription factor)
- CREB3L2 (cAMP responsive element binding protein 3 like 2)
- SNRK (SNF related kinase)
- DACH1 (dachshund family transcription factor 1)
- NLRP3 (NLR family pyrin domain containing 3)
- STK31 (serine/threonine kinase 31)
- NCOA3 (nuclear receptor coactivator 3)
- AAK1 (AP2 associated kinase 1)
- MAPK14 (mitogen-activated protein kinase 14)
- NR1H2 (nuclear receptor subfamily 1 group H member 2)
- ALPK1 (alpha kinase 1)
- NEK3 (NIMA related kinase 3)
- ADAM17 (ADAM metallopeptidase domain 17)
- MYT1 (myelin transcription factor 1)
- TGFB2 (transforming growth factor beta 2)
- MAP3K14 (mitogen-activated protein kinase kinase kinase 14)
- SP140 (SP140 nuclear body protein)
- NUAK2 (NUAK family kinase 2)
- ADAM28 (ADAM metallopeptidase domain 28)
- ETV1 (ETS variant transcription factor 1)
- ILK (integrin linked kinase)
- TP63 (tumor protein p63)
- GRIN2B (glutamate ionotropic receptor NMDA type subunit 2B)
- VEGFC (vascular endothelial growth factor C)
- TP53 (tumor protein p53)
- MYO3A (myosin IIIA)
- F8 (coagulation factor VIII)
- CEP43 (centrosomal protein 43)
- STK36 (serine/threonine kinase 36)
- HNF1A (HNF1 homeobox A)
